Organism: Mus musculus
Source: MSigDB 2026.2.Mm, GO biological process

Members (38):
Cdh13 Pcdh12 Cdh9 Pcdh1 Ajuba Cdh4 Cdh22 Cdh23 Arvcf Cdh17 Cdh26 Cdhr18 Cdh1 Cdh10 Pcdh18 Cdh5 Cdh15 Cdh11 Cdh12 Nlgn1 Ceacam1 Cdh6 Cdh16 Cdh7 Cdh20
Pcdhgc3 Atp2c1 Nrxn1 Cdh3 Pcdhga12 Selp Cdh24 Sell Cdh8 Cdh19 Cdh2 Kifap3 Cdh18

Gene list: GOBP_CALCIUM_DEPENDENT_CELL_CELL_ADHESION
calcium-dependent cell-cell adhesion
Exact source: GO:0016339
